# LIN28B

Organism: Homo sapiens
Source: miEAA, miRTarBase mature

microRNAs (60):
- hsa-let-7a-5p
- hsa-let-7b-5p
- hsa-let-7d-5p
- hsa-miR-100-5p
- hsa-miR-101-3p
- hsa-miR-125a-5p
- hsa-miR-125b-5p
- hsa-miR-1277-5p
- hsa-miR-140-5p
- hsa-miR-151a-3p
- hsa-miR-1537-5p
- hsa-miR-15b-5p
- hsa-miR-190a-3p
- hsa-miR-196a-5p
- hsa-miR-203a-3p
- hsa-miR-205-3p
- hsa-miR-2681-5p
- hsa-miR-26a-5p
- hsa-miR-30a-5p
- hsa-miR-30b-5p
- hsa-miR-30c-5p
- hsa-miR-30d-5p
- hsa-miR-30e-5p
- hsa-miR-3133
- hsa-miR-3163
- hsa-miR-323a-5p
- hsa-miR-335-5p
- hsa-miR-3529-5p
- hsa-miR-369-3p
- hsa-miR-374a-5p
- hsa-miR-374b-5p
- hsa-miR-379-5p
- hsa-miR-380-5p
- hsa-miR-3927-3p
- hsa-miR-410-3p
- hsa-miR-4453
- hsa-miR-450b-5p
- hsa-miR-4536-5p
- hsa-miR-4538
- hsa-miR-4666b
- hsa-miR-4718
- hsa-miR-4795-5p
- hsa-miR-4797-5p
- hsa-miR-484
- hsa-miR-498-5p
- hsa-miR-4999-5p
- hsa-miR-5011-3p
- hsa-miR-563
- hsa-miR-5681b
- hsa-miR-5692b
- hsa-miR-5692c
- hsa-miR-576-3p
- hsa-miR-6076
- hsa-miR-6083
- hsa-miR-651-3p
- hsa-miR-6797-3p
- hsa-miR-6831-5p
- hsa-miR-6885-3p
- hsa-miR-8070
- hsa-miR-876-3p
